Organism: Homo sapiens
Source: CellMarker 2.0
Tissue: Plasma
Condition: normal

Marker genes (2):
- KIT (KIT proto-oncogene, receptor tyrosine kinase): reported as CD117; experiment (PMID 34464357)
- CD34 (CD34 molecule): experiment (PMID 34464357)

Cell type: Stem cell, Plasma
Cell Ontology: CL:0000034
Papers: Immune response to intravenous immunoglobulin in patients with Kawasaki disease and MIS-C. The Journal of clinical investigation 2021 (PMID 34464357)
